orbital region
Danio rerio, ZFIN single-gene phenotypes, by affected structure or process

Anatomical cluster that is a anteriolateral part of the cranium and structurally supports the eye.

Identifier: ZFA:0001410
Parent terms: is a anatomical cluster; part of cranium
Child terms with annotated genes: infraorbital (2); frontal bone (5); parasphenoid (29); supraorbital bone (5)
Aspect: zebrafish anatomy

Genes whose perturbation gives this phenotype (4):
- ahr2 (aryl hydrocarbon receptor 2): (decreased size) ahr2<hu3335/hu3335> ZDB-PUB-120117-13
- exoc2 (exocyst complex component 2): (increased accumulation blood) exoc2<hi96Tg/hi96Tg> ZDB-PUB-991102-1
- greb1l (GREB1 like retinoic acid receptor coactivator): (edematous) greb1l<sa1260/sa1260> ZDB-PUB-170726-13
- nphs1 (NPHS1 adhesion molecule, nephrin): (edematous) nphs1<mss103/mss103> (AB) ZDB-PUB-221004-9; (edematous) nphs1<mss102/mss102> (AB) ZDB-PUB-221004-9

Further genes annotated to more specific terms (34):
- fosab (Fos proto-oncogene, AP-1 transcription factor subunit b)
- panx3 (pannexin 3)
- clcn7 (Cl-/H+ antiporter 7)
- fgfr3 (fibroblast growth factor receptor 3)
- nomo (nodal modulator)
- shoc2 (SHOC2 leucine rich repeat scaffold protein)
- sp7 (Sp7 transcription factor)
- lrp5 (low density lipoprotein receptor-related protein 5)
- cyp26b1 (cytochrome P450 family 26 subfamily B member 1)
- bum
- sumf1 (sulfatase modifying factor 1)
- duk
- fgf10a (fibroblast growth factor 10a)
- sox9b (SRY-box transcription factor 9b)
- fgf8a (fibroblast growth factor 8a)
- polr1d (RNA polymerase I and III subunit D)
- uxs1 (UDP-glucuronate decarboxylase 1)
- gpr137ba (G protein-coupled receptor 137Ba)
- alx3 (ALX homeobox 3)
- tgfb3 (transforming growth factor, beta 3)
- ostn (osteocrin)
- hes4 (hes family bHLH transcription factor 4)
- pax9 (paired box 9)
- tgfb2 (transforming growth factor, beta 2)
- nkx3-2 (NK3 homeobox 2)
- chd7 (chromodomain helicase DNA binding protein 7)
- gnptab (N-acetylglucosamine-1-phosphate transferase subunits alpha and beta)
- trpm7 (transient receptor potential cation channel, subfamily M, member 7)
- nucleolin (nucleolin multifunctional protein)
- prdm16 (PR domain containing 16)
- rnf2 (ring finger protein 2)
- rspo3 (R-spondin 3)
- polr1c (RNA polymerase I and III subunit C)
- fgf20a (fibroblast growth factor 20a)
